Organism: Homo sapiens
Source: Harmonizome dataset Phosphosite Textmining Biological Term Annotations
Set type: biological term
Association: protein-biological term associations by occurrence of biological term in abstracts of publications describing phosphosite on protein
Measurement: association by text-mining

Genes (89):
- ADAM17 (ADAM metallopeptidase domain 17)
- ADD1 (adducin 1)
- AKT1 (AKT serine/threonine kinase 1)
- BAD (BCL2 associated agonist of cell death)
- BAG3 (BAG cochaperone 3)
- BLVRA (biliverdin reductase A)
- CARD9 (caspase recruitment domain family member 9)
- CDCP1 (CUB domain containing protein 1)
- CDK1 (cyclin dependent kinase 1)
- CFL1 (cofilin 1)
- CREB1 (cAMP responsive element binding protein 1)
- DAB2 (DAB adaptor protein 2)
- DNM1L (dynamin 1L)
- EGFR (epidermal growth factor receptor)
- ELAVL1 (ELAV like RNA binding protein 1)
- ENOX2 (ecto-NOX disulfide-thiol exchanger 2)
- EP300 (EP300 lysine acetyltransferase)
- FLI1 (Fli-1 proto-oncogene, ETS transcription factor)
- FYN (FYN proto-oncogene, Src family tyrosine kinase)
- G6PD (glucose-6-phosphate dehydrogenase)
- GAPDH (glyceraldehyde-3-phosphate dehydrogenase)
- GRIA1 (glutamate ionotropic receptor AMPA type subunit 1)
- GSK3A (glycogen synthase kinase 3 alpha)
- GSK3B (glycogen synthase kinase 3 beta)
- H2AX (H2A.X variant histone)
- H2BC15 (H2B clustered histone 15)
- H3-3B (H3.3 histone B)
- HDAC5 (histone deacetylase 5)
- HNRNPK (heterogeneous nuclear ribonucleoprotein K)
- HSPB1 (heat shock protein family B (small) member 1)
- IL6ST (interleukin 6 cytokine family signal transducer)
- IRS1 (insulin receptor substrate 1)
- JAK2 (Janus kinase 2)
- LYN (LYN proto-oncogene, Src family tyrosine kinase)
- MAP2K4 (mitogen-activated protein kinase kinase 4)
- MAPK1 (mitogen-activated protein kinase 1)
- MAPK14 (mitogen-activated protein kinase 14)
- MAPK3 (mitogen-activated protein kinase 3)
- MAPK8 (mitogen-activated protein kinase 8)
- MARCKS (myristoylated alanine rich protein kinase C substrate)
- MET (MET proto-oncogene, receptor tyrosine kinase)
- MUC1 (mucin 1, cell surface associated)
- MYL9 (myosin light chain 9)
- NFKBIA (NFKB inhibitor alpha)
- NLRC4 (NLR family CARD domain containing 4)
- ORAI1 (ORAI calcium release-activated calcium modulator 1)
- PA2G4 (proliferation-associated 2G4)
- PDZD11 (PDZ domain containing 11)
- PLD2 (phospholipase D2)
- PLSCR1 (phospholipid scramblase 1)
- PPARA (peroxisome proliferator activated receptor alpha)
- PPP1R14A (protein phosphatase 1 regulatory inhibitor subunit 14A)
- PRKAA1 (protein kinase AMP-activated catalytic subunit alpha 1)
- PRKCA (protein kinase C alpha)
- PRKCD (protein kinase C delta)
- PRKCE (protein kinase C epsilon)
- PRKCI (protein kinase C iota)
- PRKCZ (protein kinase C zeta)
- PRKD1 (protein kinase D1)
- PTK2 (protein tyrosine kinase 2)
- PTPRA (protein tyrosine phosphatase receptor type A)
- PXN (paxillin)
- RAB11A (RAB11A, member RAS oncogene family)
- RET (ret proto-oncogene)
- RPS3 (ribosomal protein S3)
- RPS6KA1 (ribosomal protein S6 kinase A1)
- RPS6KA5 (ribosomal protein S6 kinase A5)
- RPS6KB1 (ribosomal protein S6 kinase B1)
- RUNX2 (RUNX family transcription factor 2)
- SCNN1A (sodium channel epithelial 1 subunit alpha)
- SDC4 (syndecan 4)
- SMPD1 (sphingomyelin phosphodiesterase 1)
- SRC (SRC proto-oncogene, non-receptor tyrosine kinase)
- STAT1 (signal transducer and activator of transcription 1)
- STAT3 (signal transducer and activator of transcription 3)
- TAGLN (transgelin)
- TBL1X (transducin beta like 1 X-linked)
- TBL1XR1 (TBL1X/Y related 1)
- TH (tyrosine hydroxylase)
- TNNI3 (troponin I3, cardiac type)
- TP53 (tumor protein p53)
- TP73 (tumor protein p73)
- TRIM28 (tripartite motif containing 28)
- TRPC6 (transient receptor potential cation channel subfamily C member 6)
- VASP (vasodilator stimulated phosphoprotein)
- VRK1 (VRK serine/threonine kinase 1)
- YWHAB (tyrosine 3-monooxygenase/tryptophan 5-monooxygenase activation protein beta)
- YWHAH (tyrosine 3-monooxygenase/tryptophan 5-monooxygenase activation protein eta)
- YWHAZ (tyrosine 3-monooxygenase/tryptophan 5-monooxygenase activation protein zeta)

Gene set: pkcdelta
